Organism: Homo sapiens
Source: DisGeNET, curated associations
Class: Disease or Syndrome

Associated genes (4):
- HDAC4 (histone deacetylase 4): score 0.68; CTD, GENOMICS_ENGLAND, ORPHANET; 4 papers
- HDLBP (high density lipoprotein binding protein): score 0.30; CTD; 1 papers
- FARP2 (FERM, ARH/RhoGEF and pleckstrin domain protein 2): score 0.30; CTD; 1 papers
- PASK (PAS domain containing serine/threonine kinase): score 0.30; CTD; 1 papers

Disease: Chromosome 2q37 deletion syndrome
UMLS: C2931817
